CEP350 (Homo sapiens): relations recorded in MSigDB transcription factor motif sets

CEP350 has its expression controlled by FOXO4; HNF1A; LEF1.